GLIOMA SUSCEPTIBILITY 1
Homo sapiens, DisGeNET, all sources

UMLS: C2750850
Class: Finding

Score 0.3 or more (6):
- ERBB2 (erb-b2 receptor tyrosine kinase 2)
- TP53 (tumor protein p53)
- H3-3A (H3.3 histone A)
- IDH2 (isocitrate dehydrogenase (NADP(+)) 2)
- LZTR1 (leucine zipper like post translational regulator 1)
- H3C1 (H3 clustered histone 1)
